Organism: Drosophila melanogaster
Source: Alliance of Genome Resources curated wild-type expression

Genes expressed here (1):
- ETH (Ecdysis triggering hormone): (third instar larval stage, in situ reporter) PMID:22912598; (third instar larval stage, in situ reporter) PMID:31943010; 2 more

Structure: embryonic/larval peritracheal PM cell
Neuropeptide-secreting peritracheal cell. There is one of these cells among each cluster of embryonic/larval peritracheal cells and 14 in total per organism (Park et al., 2008; Laneve et al., 2013). It has a more complex morphology than the PMa cells, extending several cytoplasmic processes (Laneve et al., 2013). It is located on the main dorsal trunk trachea, adjacent to the branch point from which the transverse connective trachea splits off (O'Brien and Taghert, 1998; Laneve et al., 2013).
Identifier: FBbt:00047703
Synonyms: embryonic/larval peritracheal myomodulin cell; inka endocrine cell
Parent terms: is a embryonic/larval peritracheal cell; is a endocrine cell
